Transcription factor: MYBL2 (MYB proto-oncogene like 2)
Species: Homo sapiens
Database: ChEA3 tissue library, cervix
Content: genes co-expressed with the factor in samples of this tissue

Co-expressed genes (300):
FOXM1, RNASEH2A, TUBG1, ASF1B, TK1, POLD2, FBL, PRDX5, CIZ1, MRPL37, FARSA, TAF6, MPP2, BCAT2, FEN1, HDGF, SF3B4, SSRP1, RAD23A, RASIP1, SLC35A4, CDCA5, EEFSEC, PRCC, TUBA4A,
LRRC59, CAPNS1, SLC25A23, NOC2L, TYMS, PPM1G, SNRPA, PDAP1, ZWINT, PFKP, EMD, THAP4, HOXC10, BIRC5, PRDX2, BCL7B, ERI3, UQCRC1, GPI, NOC4L, PPP1R14B, MAPKAPK3, CDC25B, UBE2S, NAXE,
MDH2, ERAL1, MISP, PPP4C, PRKCSH, RPL28, SF3A1, SGTA, SLC25A11, TUBB4B, SMARCA4, EIF4EBP1, RUVBL2, PPME1, PRELID1, RPS3, SURF2, PLK1, RNF167, NACC1, PRPF19, UBE2M, CS, NUDC, TAGLN2,
NAA10, UBAP2L, OGDH, TTLL12, EDC3, ADISSP, DNAAF5, SLX9, MRPL2, KLHDC3, JPT2, GYS1, ATAD3A, HSPBP1, IDH3G, NDUFS8, AHCY, MRPS18A, CSPG5, IMPDH1, SMARCD1, CRIP1, EIF3B, FKBP8, CHAF1A,
UBQLN4, SF3B2, XRCC1, URM1, SAMD1, TCOF1, SRM, DCTN1, CHERP, LAMTOR1, CDC20, ORC1, GATAD2A, RAB8A, BABAM1, RHOD, RPA1, CSNK2B, NDUFV1, EIPR1, BLVRB, PSMC3, IMPA2, ELK1, HAUS7,
COPS6, ECHS1, CDIP1, PSME3, AAR2, RPS5, CHRAC1, FPGS, ARMC6, NELFB, POLR2E, NABP2, PKM, CDK16, WBP11, GAL, PACS1, AGPAT1, PPP2R5D, COPE, ARF1, PA2G4, CCDC86, TIMELESS, TMEM11,
BBLN, SENP3, GOT2, STIP1, C19orf33, PTBP1, SF1, TEAD4, B4GALT2, SAMD10, NOB1, PRKACA, DROSHA, MCM2, PRPS1, MRPL28, TCF3, ALDOA, ELF4, BCKDHA, EIF2AK1, ILRUN, LY6K, UBL7, SF3A2,
KHSRP, RPL8, MAP7, FAM120A, ATP5MF, PFN1, DTL, ST6GALNAC4, CSTF2, TUBB, TMEM92, UBL4A, NOLC1, INCENP, CCT7, LAS1L, ECSIT, AATF, HNRNPUL1, MRPL12, U2AF2, SNTA1, KARS1, PRPS2, PCGF2,
MEN1, FHL3, LYPLA2, YKT6, REXO4, RBM42, PXMP2, TCEA2, MLLT1, NPRL3, CDC37, NT5DC2, PLCB3, FLOT2, EIF5A, TRAF7, GAPDH, DNAJC11, PPP2R1A, SPRYD3, AIP, AVPI1, MRPS12, RELA, BRD3,
PPP1CA, PLP2, SMG7, SEPTIN9, FAM222B, EXOSC5, SPINDOC, CLPB, NCKIPSD, PIGT, DNER, MRPL54, TECR, RNPEP, AGPAT2, CCT3, PPDPF, SNRPB, SNRNP25, NUDT1, PMF1, METTL13, AURKAIP1, ARF5, DDA1,
NRM, TRAP1, ST3GAL4, PYCR1, SIX2, SH2D4A, HMGA1, STXBP2, FTSJ1, ATXN2L, ENDOG, CPTP, C11orf24, SACK1D, TBC1D13, CFL1, PSMC5, KLF5, PCBD1, TARS2, RPL29, THOP1, PIERCE1, NDUFB11, ZDHHC12,
STX5, SMYD5, NELFE, NDUFB7, RNF187, COA4, LRP5, PRUNE1, ECE2, HNRNPF, RRM2, PGM1, PPP6R1, CHTF8, CCDC124, FSCN1, DMTN, APH1A, DNASE1L1, UCK2, G6PD, RRAS, PACSIN3, PPP1R11, RAB5IF
